# xenobiotic detoxification by transmembrane export across the plasma membrane

Organism: Pseudomonas aeruginosa PAO1
Source: Gene Ontology annotations
Aspect: biological process
Evidence codes: IBA biological aspect of ancestor; IEA electronic annotation

A process that reduces or removes the toxicity of a xenobiotic by exporting it outside the cell.

Genes annotated directly (6):
- alg44 (alginate biosynthesis protein Alg44): involved in, IBA
- PA3573 (major facilitator superfamily transporter): involved in, IEA; IBA
- PA4136 (major facilitator superfamily transporter): involved in, IEA; IBA
- PA5159 (multidrug resistance protein): involved in, IBA
- PA5160 (drug efflux transporter): involved in, IEA
- pvdR (pyoverdine biosynthesis protein PvdR): involved in, IEA

Genes annotated directly: involved in, IBA; IEA (6):
- PA0786 (transporter)
- PA1540 (multidrug efflux system protein MdtI)
- PA1541 (drug efflux transporter)
- PA1882 (transporter)
- PA3265 (transporter)
- PA4990 (SMR multidrug efflux transporter)

Identifier: GO:1990961
Parent terms: is a xenobiotic export from cell; is a export across plasma membrane; part of detoxification
